Set: MP_ABNORMAL_PRIMITIVE_STREAK_MORPHOLOGY
Species: Mus musculus
Database: MSigDB 2026.2.Mm, Mammalian Phenotype Ontology
Description: anomaly in the midline ridge of the embryonic epiblast that later develops into mesoderm and endoderm
Exact source: MP:0002231

Members (195):
2310011J03Rik, 2700049A03Rik, Actr8, Acvr1, Acvr1b, Amn, Ap2s1, Apc, Arhgef7, Atmin, Axin2, B4gat1, B9d1, Bcs1l, Bicc1, Bmp4, Bmpr1a, Bmpr2, Borcs6, Bptf, Brca1, C2cd3, Casc3, Cc2d2a, Ccdc40,
Ccdc59, Ccdc93, Cenpo, Cep20, Chd8, Cimap3, Clpx, Cluap1, Clxn, Cpap, Crb2, Cripto, Dact1, Ddx59, Ddx6, Dhx9, Dll1, Dnaaf2, Dnah11, Dolk, Dpy30, Drap1, Dync2h1, Dync2li1, Dynll1,
Efl1, Eipr1, Elof1, Eomes, Epb41l5, Exosc1, Ext1, Ext2, Fastkd5, Fgf8, Fgfr1, Foxa2, Foxd3, Foxf1, Foxh1, Foxj1, Gdf3, Glrx3, Hars2, Hhex, Hira, Hlcs, Hnf4a, Hsp90b1, Htt,
Ift122, Ift172, Ift46, Ift56, Ift57, Ift88, Intu, Invs, Ipo11, Isca1, Kif3a, Kif3b, Ldb1, Lefty2, Lhx1, Lztfl1, Macf1, Map4k4, Mars2, Mbd4, Mesd, Mesp1, Mesp2, Mixl1, Mks1,
Mob4, Mrpl22, Mrpl3, Mrpl41, Mrpl44, Mrps18c, Mrps22, Mrps25, Mtpap, Mtx2, Myl1, N6amt1, Nars2, Nckap1, Ndufa11, Ndufa9, Ndufs8, Nfe2l1, Nodal, Noto, Nr6a1, Nsd1, Nup133, Nup54, Otx2,
Pibf1, Pierce1, Pik3c3, Pkd2, Pkm, Pknox1, Plpp3, Pnn, Pofut2, Ppp1r35, Prickle1, Prkar1a, Rab10, Rab11a, Rac1, Ramac, Rbm14, Rfx3, Rps27, Rps6ka6, Sall4, Sdhaf2, Sepsecs, Ska2, Smad2,
Smad4, Snrnp40, Sptssa, Srf, Strip1, Strn3, Sufu, Supt20, T, Taf13, Tbx6, Tcf7l1, Tctn1, Tctn2, Tfap2c, Timm22, Tlx2, Tmem67, Tomm70a, Tpk1, Tpt1, Traf3ip1, Trim33, Trim59, Trit1,
Tsg101, Ttbk2, Txnrd1, Ube2m, Ubiad1, Ugdh, Uqcr10, Usp39, Vangl2, Washc4, Wdr25, Wdr35, Wls, Wnt3, Wnt5a, Yap1, Ylpm1, Zbtb17, Zic2, Zic3
